# BL1656 (SMG1)

Organism: Homo sapiens
Source: Harmonizome dataset NURSA Protein Complexes
Set type: protein complex
Association: protein-protein complex associations by identification of protein in complex recovered using IP-MS
Measurement: protein complex by immuno-precipitation followed by mass spectrometry

Genes (71):
ACTB, ACTC1, B3GLCT, C4B, CCT2, CCT4, CCT7, CEP170, CKAP5, CNOT1, CUEDC2, DCD, DCLK1, DDX3X, DNM1L, DNM2, DSP, EEF1A1, EEF1A2, EIF4A2, EIF4G1, FIGNL1, FIRRM, GAPDH, GAPVD1,
GCN1, GTF2I, HEATR1, HNRNPK, HSP90AA1, HSP90AB1, HSP90B1, HSPA1B, HSPA2, HSPA5, HSPA6, HSPA8, HSPB1, HSPD1, IPO9, IQGAP1, JAKMIP2, KHDRBS1, KIF11, KLHL7, LMNA, MKI67, NPM1, PCBP1, PCBP2,
PCBP3, PDCD6IP, PDXDC1, PFKP, PTMS, RPL11, STAT5A, TOP2A, TOP2B, TRIM28, TRIP13, TUBA1B, TUBA1C, TUBA3E, TUBB, TUBB2A, TUBB4B, TUBB6, VIM, WDR62, XPO1
